# isopentenyl diphosphate metabolic process

Organism: Homo sapiens
Source: Gene Ontology annotations
Aspect: biological process
Evidence codes: IDA direct assay

The chemical reactions and pathways involving isopentenyl diphosphate, an isomer of dimethylallyl diphosphate and the key precursor of all isoprenoids.

Genes annotated directly (1):
- IDI2 (isopentenyl-diphosphate delta isomerase 2): acts upstream of or within, IDA PMID:17202134

Further genes annotated to more specific terms (6):
HMGCR HMGCS1 IDI1 MVD MVK PMVK

Identifier: GO:0046490
Synonyms: IPP metabolic process; IPP metabolism; isopentenyl diphosphate metabolism; isopentenyl pyrophosphate metabolic process; isopentenyl pyrophosphate metabolism
Parent terms: is a phospholipid metabolic process
Child terms with annotated genes: isopentenyl diphosphate biosynthetic process (7)
